Regulator (lncRNA or gene): AATBC (apoptosis associated transcript in bladder cancer)
Species: Homo sapiens
Database: LncTarD

Positively regulated targets (7):
- CDKN2C (cyclin dependent kinase inhibitor 2C): Urinary bladder cancer, cell proliferation(+); PMID 25473900
- CCND1 (cyclin D1): Urinary bladder cancer, cell proliferation(+); PMID 25473900
- CDK4 (cyclin dependent kinase 4): Urinary bladder cancer, cell proliferation(+); PMID 25473900
- CASP3 (caspase 3): Urinary bladder cancer, apoptosis process(-); PMID 25473900
- NFE2L2 (NFE2 like bZIP transcription factor 2): Urinary bladder cancer, apoptosis process(-); PMID 25473900
- RB1 (RB transcriptional corepressor 1): Urinary bladder cancer, cell proliferation(+); PMID 25473900
- CASP9 (caspase 9): Urinary bladder cancer, apoptosis process(-); PMID 25473900

Negatively regulated targets (1):
- MAPK8 (mitogen-activated protein kinase 8): Urinary bladder cancer, apoptosis process(-); PMID 25473900
